Phenotype: abnormal macrophage cytokine production
Species: Mus musculus
Database: Mouse Genome Informatics, Mammalian Phenotype annotations of single-gene genotypes
Description: any anomaly in the appearance of macrophage-derived cytokine(s) due to biosynthesis or secretion following a cellular stimulus, resulting in a change to its intracellular or extracellular levels
Identifier: MP:0011072
Parent terms: is a abnormal macrophage physiology
Child terms with annotated genes: increased macrophage cytokine production (12); decreased macrophage cytokine production (15)

Genes whose perturbation gives this phenotype (3):
- Clec4f (C-type lectin domain family 4, member f): Clec4f<tm1Ymed>/Clec4f<tm1Ymed> PMID:23762286
- Nlrp3 (NLR family, pyrin domain containing 3): Nlrp3<M7Btlr>/Nlrp3<M7Btlr>; Nlrp3<M7Btlr>/Nlrp3<+>
- Peli3 (pellino 3): Peli3<tm1.1Arte>/Peli3<tm1.1Arte> PMID:23042151

Further genes annotated to more specific terms (27):
Abhd16a, Atg16l1, Btbd8, Ccr6, Cln3, Cuedc2, Ddx46, Dusp11, Fos, Il17b, Il1r2, Map3k8, Mcam, Nfil3, Nlrp1a, Rc3h2, Setd4, Snx8, Ticam1, Tlr2, Tlr3, Tlr4, Tnf, Trim35, Trim8,
Xaf1, Yod1
